# polyubiquitinated misfolded protein transport (GO:0070845)

Organism: Homo sapiens
Source: miEAA, GO Annotations indirect mature

microRNAs (5):
hsa-miR-181a-5p hsa-miR-22-3p hsa-miR-335-5p hsa-miR-548m hsa-miR-675-5p
